# Herrmann syndrome

Organism: Homo sapiens
Source: Enrichr library Rare Diseases AutoRIF ARCHS4 Predictions
Set type: genes associated with a disease
Resource: https://amp.pharm.mssm.edu/geneshot/

Genes (200):
P4HB, SLC39A14, CD81, FLII, PPP1R12C, NACC1, PACSIN2, FLNA, TICAM1, METRNL, KLF16, SLC22A1, SCAF1, EPHX1, MYO9B, SLC12A4, ARHGEF2, SPSB1, FBXW5, HDLBP, TMEM259, GNAI2, TMEM127, PNPLA6, UPF1,
NUCB1, KIAA2013, MINK1, SURF4, C2, PLXNB2, TSPAN4, SLC27A4, PC, CFB, RNH1, APH1A, NFKB2, PLCB3, MBL2, PXDC1, LRRC59, CAPN1, IL13RA1, LRP1, WDR81, ISY1-RAB43, MAPKAPK2, TFE3, GLYCTK,
EIF4G1, CTSD, ARHGEF11, RRBP1, ITGB5, SLC16A3, GRINA, ABCD1, TLN1, CTSZ, CENPB, TNFRSF1A, PLG, EHD4, ESRRA, CYP27A1, CD151, SEC61A1, BCL3, ALDH4A1, AKT1S1, CARM1, CLPTM1, NINJ1, GANAB,
DNM2, ASL, SQSTM1, PCK2, NR1I2, HEXB, SPHK1, ZC3H12A, UGT2B7, DLST, CEBPB, LRP10, NOP9, PPARD, INF2, SEC16B, SELENOP, ERF, NAGLU, TOM1, C1S, NFE2L1, AGPAT3, FCGRT, GAK,
DPYS, FAM20C, C8A, GAA, SEPTIN9, C1R, CLUH, ACTN4, OAF, CHPF2, STEAP3, PHRF1, SIRPA, MVP, SLC2A2, TNS3, TRIP10, TPCN1, CERS2, NECTIN2, HSD17B6, SQOR, ACP2, CCDC71, TMBIM1,
MYH9, TGOLN2, TBC1D2B, SNX9, ZDHHC5, NIBAN2, RXRA, CLCN7, TAOK2, ACTN1, CD68, POR, PLEKHM2, CAPNS1, VASP, PSAP, SLC4A2, OGFR, INPPL1, NDST1, C8B, ANPEP, RELB, TBC1D9B, OSGIN1,
RPS6KA4, FURIN, RAB5C, GRN, GNB2, ITIH4, LASP1, MYO1C, RAPGEF1, CYFIP1, SZRD1, WDR1, SMG5, MAT1A, ANAPC2, ANXA11, MOGS, SDF4, ICAM1, SUPT6H, SLC66A2, SRC, MMP14, LAMP1, H6PD,
ACADVL, REXO1, CHMP4B, EHD1, PI4K2A, SBNO2, MGAT4B, SLC38A10, MAN2B1, TNIP1, ITIH1, SLC15A3, CYP2C9, PDXK, UNC93B1, C1QC, MGAT1, RAB35, ORM2, APOC1, ARHGEF10L, ZC3H7B, SLC39A7, TMEM63B, TRIM25
